Organism: Mus musculus
Source: Mouse Genome Informatics, Mammalian Phenotype annotations of single-gene genotypes

Genes whose perturbation gives this phenotype (2):
- Shox2 (SHOX homeobox 2): Shox2<tm3.1(cre)Ypc>/Shox2<tm4.1Ypc> PMID:23620086; Shox2<tm1Ypc>/Shox2<tm1Ypc> PMID:23620086
- Tbx3 (T-box 3): Tbx3<tm1.1Moon>/Tbx3<tm2Moon> PMID:22203979; Tbx3<tm2.1Moon>/Tbx3<tm2.1Moon> PMID:22203979

Phenotype: sinoatrial node hypoplasia
decrease in the number of normal cells in normal arrangement in the sinoatrial node, typically resulting in decreased size
Identifier: MP:0031542
Synonyms: hypoplastic SA node; hypoplastic SAN; hypoplastic sinoatrial node; SA node hypoplasia; SAN hypoplasia
Parent terms: is a decreased sinoatrial node size
